# PC(18:1(11Z)/20:3(8Z,11Z,14Z))

Organism: Homo sapiens
Source: Harmonizome dataset HMDB Metabolites of Enzymes
Set type: metabolite
Association: protein-metabolite associations by manual literature curation
Measurement: association by literature curation

Genes (77):
- PLD1 (phospholipase D1)
- PITPNB (phosphatidylinositol transfer protein beta)
- PLA2G10 (phospholipase A2 group X)
- PLA2G2A (phospholipase A2 group IIA)
- PLCD3 (phospholipase C delta 3)
- LCAT (lecithin-cholesterol acyltransferase)
- PEBP4 (phosphatidylethanolamine binding protein 4)
- ATP8B3 (ATPase phospholipid transporting 8B3)
- ATP11A (ATPase phospholipid transporting 11A)
- PLA2G4F (phospholipase A2 group IVF)
- ATP8B1 (ATPase phospholipid transporting 8B1)
- PLA2G2E (phospholipase A2 group IIE)
- LYPLA1 (lysophospholipase 1)
- PITPNA (phosphatidylinositol transfer protein alpha)
- PITPNM2 (phosphatidylinositol transfer protein membrane associated 2)
- CEPT1 (choline/ethanolamine phosphotransferase 1)
- PITPNM3 (PITPNM family member 3)
- PCYT1B (phosphate cytidylyltransferase 1B, choline)
- PLD3 (phospholipase D family member 3)
- PCTP (phosphatidylcholine transfer protein)
- CLC (Charcot-Leyden crystal galectin)
- ATP8A2 (ATPase phospholipid transporting 8A2)
- PEMT (phosphatidylethanolamine N-methyltransferase)
- PLSCR3 (phospholipid scramblase 3)
- PLSCR4 (phospholipid scramblase 4)
- ARFGAP1 (ARF GTPase activating protein 1)
- PLA2G4E (phospholipase A2 group IVE)
- LPCAT3 (lysophosphatidylcholine acyltransferase 3)
- PLA2G2D (phospholipase A2 group IID)
- PLD4 (phospholipase D family member 4)
- PLA2G3 (phospholipase A2 group III)
- PLA2G2F (phospholipase A2 group IIF)
- PLA2G2C (phospholipase A2 group IIC)
- PLA2G4D (phospholipase A2 group IVD)
- LPCAT1 (lysophosphatidylcholine acyltransferase 1)
- MOGAT2 (monoacylglycerol O-acyltransferase 2)
- PLSCR2 (phospholipid scramblase 2)
- LPCAT2 (lysophosphatidylcholine acyltransferase 2)
- PLA2G4B (phospholipase A2 group IVB)
- PLA2G15 (phospholipase A2 group XV)
- PLSCR5 (phospholipid scramblase family member 5)
- SGMS2 (sphingomyelin synthase 2)
- SGMS1 (sphingomyelin synthase 1)
- ATP9A (ATPase phospholipid transporting 9A)
- PLA2G1B (phospholipase A2 group IB)
- APOA5 (apolipoprotein A5)
- ATP8A1 (ATPase phospholipid transporting 8A1)
- SCGB1A1 (secretoglobin family 1A member 1)
- ATP11C (ATPase phospholipid transporting 11C (ATP11C blood group))
- PLA2G6 (phospholipase A2 group VI)
- PEBP1 (phosphatidylethanolamine binding protein 1)
- ATP10B (ATPase phospholipid transporting 10B (putative))
- CHPT1 (choline phosphotransferase 1)
- PITPNM1 (phosphatidylinositol transfer protein membrane associated 1)
- PLA2G4C (phospholipase A2 group IVC)
- ATP8B4 (ATPase phospholipid transporting 8B4 (putative))
- CHKA (choline kinase alpha)
- PNPLA6 (patatin like domain 6, lysophospholipase)
- PCYT1A (phosphate cytidylyltransferase 1A, choline)
- PLD2 (phospholipase D2)
- PTDSS1 (phosphatidylserine synthase 1)
- PLSCR1 (phospholipid scramblase 1)
- ATP11B (ATPase phospholipid transporting 11B (putative))
- PLTP (phospholipid transfer protein)
- PLA2G12A (phospholipase A2 group XIIA)
- PLA2G12B (phospholipase A2 group XIIB)
- PLA2G4A (phospholipase A2 group IVA)
- LRAT (lecithin retinol acyltransferase)
- LYPLA2 (lysophospholipase 2)
- ATP8B2 (ATPase phospholipid transporting 8B2)
- PLD6 (phospholipase D family member 6)
- ATP10D (ATPase phospholipid transporting 10D (putative))
- ABCB4 (ATP binding cassette subfamily B member 4)
- ATP10A (ATPase phospholipid transporting 10A (putative))
- PLB1 (phospholipase B1)
- PLA2G5 (phospholipase A2 group V)
- BDH1 (3-hydroxybutyrate dehydrogenase 1)

Link: http://www.hmdb.ca/metabolites/HMDB08080
